# eukaryotic 48s preinitiation complex

Organism: Homo sapiens
Source: Harmonizome dataset GO Cellular Component Annotations 2015
Set type: cellular component

A protein complex composed of the small ribosomal subunit, eIF3, eIF1A, methionyl-initiatior methionine and a capped mRNA. The complex is initially positioned at the 5'-end of the capped mRNA. (Gene Ontology, GO_0033290)

Genes (15):
EIF3C, EIF3K, EIF3G, EIF2S1, EIF3I, EIF3B, EIF3F, EIF3L, EIF3A, EIF3CL, EIF3D, EIF3E, EIF3H, EIF3M, EIF3J

Link: http://amigo.geneontology.org/amigo/term/GO:0033290
